Cell type: Mgk, Thymus
Species: Homo sapiens
Database: singleCellBase
Papers: A cell atlas of Human thymic development defines T cell repertoire formation
Tissue: Thymus

Markers, PMID 32079746 (20):
- AKAP19 (A-kinase anchoring protein 19)
- BIN2 (bridging integrator 2)
- CAVIN2 (caveolae associated protein 2)
- CNST (consortin, connexin sorting protein)
- CXCL2 (C-X-C motif chemokine ligand 2)
- CXCL3 (C-X-C motif chemokine ligand 3)
- FCER1A (Fc epsilon receptor Ia)
- GP9 (glycoprotein IX platelet)
- HBD (hemoglobin subunit delta)
- ITGA2B (integrin subunit alpha 2b)
- LIMS1 (LIM zinc finger domain containing 1)
- MEG3 (maternally expressed 3)
- MMRN1 (multimerin 1)
- MPIG6B (megakaryocyte and platelet inhibitory receptor G6b)
- P2RX1 (purinergic receptor P2X 1)
- PBX1 (PBX homeobox 1)
- PLEK (pleckstrin)
- RGS18 (regulator of G protein signaling 18)
- SERPINB1 (serpin family B member 1)
- TPST2 (tyrosylprotein sulfotransferase 2)
